# LINC01088

Organism: Homo sapiens
Source: Enrichr library lncHUB lncRNA Co-Expression
Set type: genes whose expression correlates most with the named gene across public RNA-seq samples
Resource: https://amp.pharm.mssm.edu/lnchub/

Genes (100):
ADCY2 ADCY8 ADCYAP1R1 AHCYL1 ALDOC AMER2 APC2 ASB3 ATP1A2 B3GAT2 BAALC CACNG7 CADM4 CASTOR3P CCDC163 CDH20 CLIP3 CNTN1 CPE CTNND2 DAAM2 DCAKD DCLK2 DTNA ENHO
ETNPPL FAM107A FAM13C FEZ1 FMN2 FRMD5 FRMPD3 FUT9 GABRG1 GALNT13 GFAP GPM6A GPM6B GPR75 GPRC5B GRIK4 HEPACAM HEPN1 HPSE2 IL17D IQCK JAKMIP2 JAM2 KCNJ10 KCNN3
KIF1B KLHL32 LIX1 LSAMP LUZP2 MIR9-1HG MLC1 MRO MTSS2 MTURN NCAM1 NDRG2 NKAIN4 NTRK2 NTSR2 OGFRL1 OPHN1 P2RY12 PAX6 PCYT1B PDE4DIP PEA15 PHYHIPL PLEKHB1 PPM1K
PPP2R2B QKI RAB41 RFTN2 RFX4 RND2 SALL2 SCRG1 SLC14A1 SLC15A2 SLC1A3 SLC25A18 SLC25A53 SLCO1A2 SLCO1C1 SMOX SNN SPARCL1 SYTL4 THRA TJP2 TSC22D4 TTYH1 WASF3 ZHX3
